GO term: peptide binding
Species: Macaca mulatta
Database: Gene Ontology annotations
Description: Binding to a peptide, an organic compound comprising two or more amino acids linked by peptide bonds.
Identifier: GO:0042277
Parent terms: is a binding
Child terms with annotated genes: amyloid-beta binding (52); peptide antigen binding (40); neuropeptide binding (21)
Aspect: molecular function
Evidence codes: IBA biological aspect of ancestor; IEA electronic annotation; ISS sequence or structural similarity

Genes annotated directly (4):
- CRIP1 (cysteine rich protein 1): enables, IEA; ISS
- MME (membrane metalloendopeptidase): enables, ISS
- NLRP6 (NLR family pyrin domain containing 6): enables, IBA
- TMEM158 (transmembrane protein 158): enables, IBA

Genes annotated directly: enables, IEA (11):
- IDE (insulin degrading enzyme)
- GPR37L1 (G protein-coupled receptor 37 like 1)
- RXRA (retinoid X receptor alpha)
- A0A5F7ZAL9
- FURIN (furin, paired basic amino acid cleaving enzyme)
- PCSK5 (proprotein convertase subtilisin/kexin type 5)
- NLN (neurolysin)
- HSP90AB1 (heat shock protein 90 alpha family class B member 1)
- RELA (RELA proto-oncogene, NF-kB subunit)
- NPR3 (natriuretic peptide receptor 3)
- GPR37 (G protein-coupled receptor 37)

Further genes annotated to more specific terms (111):
- A0A1D5QB54
- A0A1D5QF15
- A0A1D5R693
- A0A5F7Z9P5
- A0A5F7ZEY2
- A0A5F7ZF89
- A0A5F7ZZF4
- A0A5F8A6E2
- A0A5F8AGU4
- A0A5F8AGU7
- A0A5F8AH81
- A0A5F8AMA2
- A0A5F8AMV5
- A0A5F8AQA0
- A0A5F8ASX1
- ADRB2 (adrenoceptor beta 2)
- AGER (advanced glycosylation end-product specific receptor)
- APBA1 (amyloid beta precursor protein binding family A member 1)
- APBA2 (amyloid beta precursor protein binding family A member 2)
- APBA3 (amyloid beta precursor protein binding family A member 3)
- APBB1 (amyloid beta precursor protein binding family B member 1)
- APBB2 (amyloid beta precursor protein binding family B member 2)
- APBB3 (amyloid beta precursor protein binding family B member 3)
- APOA1 (apolipoprotein A1)
- APOE (apolipoprotein E)
- ATP1A3 (ATPase Na+/K+ transporting subunit alpha 3)
- B2M (beta-2-microglobulin)
- BACE1 (beta-secretase 1)
- CALCR (calcitonin receptor)
- CD36 (CD36 molecule)
- CD74 (CD74 molecule)
- CHRNA7 (cholinergic receptor nicotinic alpha 7 subunit)
- CLSTN1 (calsyntenin 1)
- CLU (clusterin)
- CMKLR2 (chemerin chemokine-like receptor 2)
- COL25A1 (collagen type XXV alpha 1 chain)
- CRYAB (crystallin alpha B)
- CST3 (cystatin C)
- DHCR24 (24-dehydrocholesterol reductase)
- DLGAP3 (DLG associated protein 3)
- drb1
- EPHB2 (EPH receptor B2)
- F7DKI0
- F7GW77
- FBXO2 (F-box protein 2)
- FPR2 (formyl peptide receptor 2)
- FZD4 (frizzled class receptor 4)
- FZD5 (frizzled class receptor 5)
- GPR149 (G protein-coupled receptor 149)
- GPR171 (G protein-coupled receptor 171)
- GPRASP2 (G protein-coupled receptor associated sorting protein 2)
- GSAP (gamma-secretase activating protein)
- H9H2Y6
- INSR (insulin receptor)
- ITGA2 (integrin subunit alpha 2)
- ITGB2 (integrin subunit beta 2)
- ITM2A (integral membrane protein 2A)
- ITM2B (integral membrane protein 2B)
- ITM2C (integral membrane protein 2C)
- LDLR (low density lipoprotein receptor)
- LDLRAD3 (low density lipoprotein receptor class A domain containing 3)
- LDLRAP1 (low density lipoprotein receptor adaptor protein 1)
- LOC100426197 (class I histocompatibility antigen, Gogo-B*0101 alpha chain)
- LOC106995452 (saoe class I histocompatibility antigen, A alpha chain-like)
- LOC114670534 (immunoglobulin lambda-like polypeptide 1)
- LOC694372 (class I histocompatibility antigen, Gogo-B*0103 alpha chain-like)
- LOC719702 (HLA class I histocompatibility antigen, B-46 alpha chain-like)
- LOC720132
- MAML1 (mastermind like transcriptional coactivator 1)
- MAMU-A3 (major histocompatibility complex, class I, A)
- MAMU-DMA (major histocompatibility complex, class II, DM alpha)
- MAMU-DOA (major histocompatibility complex, class II, DO alpha)
- MAMU-DOB (major histocompatibility complex, class II, DO beta)
- MAMU-DPA (major histocompatibility complex, class II, DP alpha)
- Mamu-DPA1
- MAMU-DRA (major histocompatibility complex, class II, DR alpha)
- MAMU-DRB1 (MHC class II antigen, Mamu-DRB1)
- MAMU-E (major histocompatibility complex, class I, E)
- MAMU-F (major histocompatibility complex, class I, F)
- MC3R (melanocortin 3 receptor)
- MC4R (melanocortin 4 receptor)
- MCHR1 (melanin concentrating hormone receptor 1)
- MSR1 (macrophage scavenger receptor 1)
- NMUR1 (neuromedin U receptor 1)
- NMUR2 (neuromedin U receptor 2)
- NPBWR1 (neuropeptides B and W receptor 1)
- OPRK1 (opioid receptor kappa 1)
- OPRL1 (opioid related nociceptin receptor 1)
- OPRM1 (opioid receptor mu 1)
- PCSK1N (proprotein convertase subtilisin/kexin type 1 inhibitor)
- PFDN1 (prefoldin subunit 1)
- PFDN2 (prefoldin subunit 2)
- PFDN4 (prefoldin subunit 4)
- PFDN5 (prefoldin subunit 5)
- PFDN6 (prefoldin subunit 6)
- PRNP (prion protein)
- PSMB8 (proteasome 20S subunit beta 8)
- PTGDR2 (prostaglandin D2 receptor 2)
- SCARB1 (scavenger receptor class B member 1)
- SORL1 (sortilin related receptor 1)
- SSTR1 (somatostatin receptor 1)
- SSTR2 (somatostatin receptor 2)
- SSTR3 (somatostatin receptor 3)
- SSTR4 (somatostatin receptor 4)
- SSTR5 (somatostatin receptor 5)
- TAPBP (TAP binding protein)
- TGFB2 (transforming growth factor beta 2)
- TLR2 (toll like receptor 2)
- TM2D1 (TM2 domain containing 1)
- TRAV12-2
- TREM2 (triggering receptor expressed on myeloid cells 2)
